regulation of dendritic spine morphogenesis
Bos taurus, Gene Ontology annotations

Any process that modulates the rate, frequency, or extent of dendritic spine morphogenesis, the process in which the anatomical structures of a dendritic spine are generated and organized. A dendritic spine is a protrusion from a dendrite and a specialized subcellular compartment involved in synaptic transmission.

Identifier: GO:0061001
Parent terms: is a regulation of neuron projection development; is a regulation of anatomical structure morphogenesis; is a regulation of postsynapse organization
Regulates: regulates dendritic spine morphogenesis
Child terms with annotated genes: negative regulation of dendritic spine morphogenesis (2); positive regulation of dendritic spine morphogenesis (7)
Aspect: biological process
Evidence codes: IBA biological aspect of ancestor; IEA electronic annotation; ISS sequence or structural similarity

Genes annotated directly (3):
- CDK5 (cyclin dependent kinase 5): involved in, IEA; ISS
- CDK5R1 (cyclin dependent kinase 5 regulatory subunit 1): involved in, ISS; IEA
- SIPA1L1 (signal induced proliferation associated 1 like 1): involved in, IBA

Genes annotated directly: involved in, IEA (4):
ARHGAP44, EPHA4, LRRK2, SRCIN1

Further genes annotated to more specific terms (9):
CAPRIN2, EFNA1, NGEF, PAFAH1B1, CAPRIN1, DHX36, CAMK2B, RELN, CUX2
